Gene set: dephosphorylation (GO:0016311)
Species: Caenorhabditis elegans
Database: WormEnrichr library GO Biological Process AutoRIF
Set type: genes linked to the term through PubMed papers that mention both

Genes (47):
paa-1, gck-3, daf-16, zyg-1, egg-4, fem-3, cbs-2, fem-1, egg-5, smg-1, apy-1, lov-1, inx-3, smg-4, lin-5, cil-7, cdk-1, ppfr-1, clh-3, smg-2, smg-3, smg-5, rpb-7, lin-45, alfa-1,
tax-6, lig-4, gsp-2, ced-9, sas-5, pph-5, rsa-1, mel-26, hsp-90, gpr-1, mbk-2, cul-3, spd-2, gsp-1, fem-2, pptr-1, pkc-3, lem-4, gsk-3, mex-5, unc-22, mei-1
